Disease: Autosomal Recessive Hereditary Spastic Paraplegia
Species: Homo sapiens
Database: DisGeNET, all sources
UMLS: C0751603
Class: Disease or Syndrome

Score 0.3 or more (4):
- CYP7B1 (cytochrome P450 family 7 subfamily B member 1)
- PNPLA6 (patatin like domain 6, lysophospholipase)
- TECPR2 (tectonin beta-propeller repeat containing 2)
- PQBP1 (polyglutamine binding protein 1)

Score 0.1 to 0.3 (1):
- SPG11 (SPG11 vesicle trafficking associated, spatacsin)

Score below 0.1, mostly text-mined (15):
- SPG7 (SPG7 matrix AAA peptidase subunit, paraplegin)
- SPART (spartin)
- ZFYVE26 (zinc finger FYVE-type containing 26)
- CAPN1 (calpain 1)
- SPTAN1 (spectrin alpha, non-erythrocytic 1)
- HSP90B2P (heat shock protein 90 beta family member 2, pseudogene)
- AP4M1 (adaptor related protein complex 4 subunit mu 1)
- AP4B1 (adaptor related protein complex 4 subunit beta 1)
- AFG3L2 (AFG3 like matrix AAA peptidase subunit 2)
- DDHD2 (DDHD domain containing 2)
- GBA2 (glucosylceramidase beta 2)
- FA2H (fatty acid 2-hydroxylase)
- DDHD1 (DDHD domain containing 1)
- C19orf12 (chromosome 19 open reading frame 12)
- SPG27 (spastic paraplegia 27 (autosomal recessive))
